Organism: Mus musculus
Source: RegNetwork

Targets (1):
- Ahr (aryl-hydrocarbon receptor)

Regulator: Aip (aryl-hydrocarbon receptor-interacting protein)
